adult multiglomerular antennal lobe projection neuron L2 adPN
Drosophila melanogaster, Alliance of Genome Resources curated wild-type expression

Multiglomerular adult antennal lobe projection neuron of the adPN lineage. This is the 18th cell type to be generated post-embryonically by neuroblast ALad1 (Yu et al., 2010). Its innervation targets include parts of glomeruli VM4 and VL2p.

Identifier: FBbt:00100371
Synonyms: poly[L2] adPN
Parent terms: is a adult multiglomerular antennal lobe projection neuron adPN

Genes expressed here (1):
- acj6 (abnormal chemosensory jump 6): (adult stage, in situ reporter) PMID:20808769
